microRNA set: CSTB
Species: Homo sapiens
Database: miEAA, miRTarBase mature

microRNAs (3):
hsa-miR-125b-2-3p, hsa-miR-423-5p, hsa-miR-877-5p
